positive regulation of Rho protein signal transduction
Gallus gallus, Gene Ontology annotations

Any process that activates or increases the frequency, rate or extent of Rho protein signal transduction.

Identifier: GO:0035025
Synonyms: up regulation of Rho protein signal transduction; up-regulation of Rho protein signal transduction; upregulation of Rho protein signal transduction
Parent terms: is a regulation of Rho protein signal transduction; is a positive regulation of small GTPase mediated signal transduction
Regulates: positively regulates Rho protein signal transduction
Aspect: biological process
Evidence codes: IBA biological aspect of ancestor; IEA electronic annotation

Genes annotated directly (6):
- A0A3Q2TXK2: involved in, IEA; IBA
- AKAP13 (A-kinase anchoring protein 13): involved in, IBA; IEA
- ARHGEF3 (Rho guanine nucleotide exchange factor 3): involved in, IBA
- ARHGEF45 (Rho guanine nucleotide exchange factor 45): involved in, IBA
- ABRA (actin binding Rho activating protein): involved in, IEA; IBA
- NET1 (neuroepithelial cell transforming 1): involved in, IBA

Genes annotated directly: involved in, IEA (12):
- ADGRG1 (adhesion G protein-coupled receptor G1)
- APOA1 (apolipoprotein AI)
- ARHGEF10 (Rho guanine nucleotide exchange factor 10)
- ERBB2 (erb-b2 receptor tyrosine kinase 2)
- FERMT2 (fermitin family member 2)
- FXR1 (FMR1 autosomal homolog 1)
- GPR55 (G protein-coupled receptor 55)
- LOC107051449 (beta-arrestin-1)
- ROBO1 (roundabout guidance receptor 1)
- RTN4R (reticulon 4 receptor)
- SEMA4D (semaphorin 4D)
- TEK (TEK receptor tyrosine kinase)
